# ZNF615 (zinc finger protein 615)

Organism: Homo sapiens
Source: ChEA3 tissue library, circulatory
Content: genes co-expressed with the factor in samples of this tissue

Co-expressed genes (300):
ZNF44, SNX13, ZNF283, ZNF160, ZNF638, ZDHHC17, SHPRH, POLR1HASP, FAM151B, SPEF2, ZFP14, ZNF141, MTO1, KANSL1L, ZNF441, CCDC66, NCOA2, CEP350, USP33, LYST, ZNF546, ZBTB44, AC024560.3, ZNF471, CAPS2,
BCLAF3, TUT4, CCDC144BP, PRDM5, ZNF347, STK3, ZNF548, PPM1A, ZNF233, CCDC122, ZNF470, ZNF280D, RALGAPA1, KMT2C, TRAPPC3L, KIAA2012, TTBK2, PTGR2, ZSCAN30, GPATCH2L, MON2, ZNF37A, ZNF529, ARID2, DELEC1,
FBXL4, HIPK3, MBD5, CCDC171, PTAR1, VNN3P, ZNF264, ZNF445, CECR7, FAM135A, UBN2, ZNF197, EFCAB13, PPP2R2B, DPY19L2P2, MKLN1, UBR3, PCCA, JMY, CFAP69, BRWD1, FAM13B, ZNF776, FBXL3, NXNL2,
DMXL1, SETDB2, KIAA0825, RNPC3, TBC1D32, LNPEP, CTD-2554C21.2, HLA-L, ASH1L, GALR1, ZNF549, VPS13B, ZBTB37, FER, TRPM7, AP3B2, CDKL5, RUFY3, CLN5, DYRK2, ELF2, RP11-453N18.1, CPLANE1, JAK2, PPIP5K2,
MAGI2, DENND1B, ZNF480, ERVW-1, ZNF670-ZNF695, ARHGEF6, CLK4, ZNF429, N4BP2L2, CYP46A1, ZMYM6, KCNT2, GOLGA2P5, SSBP2, NFX1, CHD9, ZNF225, MLH3, STK33, FAM47E, PEX1, ASAH1, UBR2, TET2, OGA,
ZNF91, GABPB2, CYB5R4, UTS2B, AKR1B15, EPPIN, RABGAP1L, ZNF417, BAZ2B, DMTF1, TPH2, DDHD1, NBEAL1, ZNF808, USP37, USP15, HELZ, EFHC1, CBLB, TBL1XR1, ATAD2B, ZNF675, LINC02898, RPAP2, C8orf34,
ZFYVE16, USP34, TIGD1, PGBD2, TMC2, ZNF37BP, LECT2, CCDC125, HTN1, WDR7, SCAF11, MED13, RDH16, MYO9A, CCDC7, CCDC148, WHAMMP3, FOXO3, AP002962.1, XRN1, NPAP1, RP11-33B1.1, PDE7A, NOPCHAP1, MINDY2,
BLOC1S6, PUS7L, OLA1P3, ZNF154, ZNF440, TET1, FGF13, ANKRD10, ZNF655, IGFL4, ZNF780B, CCDC30, ACSM2A, RASEF, CLASP2, TAC4, ZC3H6, SLC25A36, ALG11, BRAF, LHFPL5, INPP4B, ZNF644, ARHGAP5, ZNF736,
SOX5, RP11-646I6.3, FBXO25, ZNF292, MYSM1, PCDHA4, CLHC1, SHC4, ASB4, TMEM45A, POLK, RP11-455G16.1, TEX35, RGSL1, INO80D, ZNF519, ZNF439, PPP1R12A, HELB, SPATA6L, ARHGEF9, TBCK, ZNF814, SMG1, UNC80,
POU5F2, KIDINS220, ATP10B, PJA2, SPATA6, EFCAB6, PPP5D1P, SCART1, ZNF667, BLTP1, TAOK1, KLRD1, PURA, TTC34, RP11-1023L17.1, SERPINA10, SETX, C4BPB, NUDT16L2P, POTEC, ALMS1, AC008072.1, PDXDC2P, TFDP2, RP11-504P24.3,
CHRNA2, PHF3, PHIP, RP11-153M7.3, PCNX1, NOTCH2NLA, ANKLE1, NF1, PLEKHA5, CCDC83, DYNAP, NUFIP2, MITF, B4GALNT2, CREBRF, ARHGAP15, ZNF224, PHC3, SAMD8, SLC60A2, NEDD4, KLHL24, ORC4, ZNF235, TEX9,
GRIA1, USF3, MTRFR, RORA, EFCAB5, EYS, ODF2L, DOP1A, PIKFYVE, ADH4, CCDC169, ZNF788P, ZNF587B, NTRK3, SMIM8, VPS13C, AGO3, CYB5R5, KAT6B, CHP2, ABO, AKAP9, ZEB2, GPR155, ATP9B
